arteriovenous malformation
Caenorhabditis elegans, Alliance of Genome Resources disease annotations

A hemangioma that is characterized by a configuration of blood vessels that shunts arterial blood directly into veins by bypassing the capillary system.

Identifier: DOID:11294
Synonyms: arteriovenous hemangioma; arteriovenous malformations; cirsoid aneurysm; racemose aneurysm; racemose angioma; racemose hemangioma
Parent terms: is a hemangioma; is a Vascular Malformations
Child terms with annotated genes: multiple cutaneous and mucosal venous malformations (1); arteriovenous malformations of the brain (9)
Evidence codes: IEA electronic annotation

Associated genes (14):
- acn-1 (Inactive angiotensin-converting enzyme-related protein): marker via orthology, IEA based on Ace (Rno)
- age-1 (Phosphatidylinositol 3-kinase age-1): implicated via orthology, IEA based on PIK3CA (Hsa)
- arr-1 (Beta-arrestin arr-1): marker via orthology, IEA based on Arrb1 (Rno), Arrb2 (Rno)
- cri-2 (Putative metalloproteinase inhibitor tag-225): marker via orthology, IEA based on Timp4 (Rno)
- ensh-1 (Fibrinogen C-terminal domain-containing protein): marker via orthology, IEA based on Angpt2 (Rno)
- ifa-1 (Intermediate filament protein A;Intermediate filament protein ifa-1): marker via orthology, IEA based on Des (Rno)
- ifa-3 (Intermediate filament protein ifa-3): marker via orthology, IEA based on Des (Rno)
- K03B8.6 (uncharacterized protein): marker via orthology, IEA based on MMP9 (Hsa), Mmp9 (Rno)
- let-756 (Protein let-756): marker via orthology, IEA based on FGF2 (Hsa)
- R151.1 (Protein kinase domain-containing protein): implicated via orthology, IEA based on TEK (Hsa)
- sma-6 (Serine/threonine-protein kinase receptor sma-6): implicated via orthology, IEA based on acvrl1 (Dre)
- zmp-2 (Matrix metalloproteinase-B): marker via orthology, IEA based on Mmp9 (Rno)
- zmp-3 (Matrix metalloproteinase-C): marker via orthology, IEA based on Mmp9 (Rno)
- zmp-5 (Peptidase metallopeptidase domain-containing protein): marker via orthology, IEA based on Mmp2 (Rno)

Further genes annotated to more specific terms (8):
- lem-2 (LEM protein 2)
- ver-4 (Tyrosine-protein kinase receptor ver-4)
- lin-12 (lin-12/Notch intracellular domain)
- ver-1 (Protein ver-1)
- ver-3 (Tyrosine-protein kinase receptor ver-3)
- sars-1 (putative serine--tRNA ligase, cytoplasmic)
- sma-2 (Dwarfin sma-2;MH2 domain-containing protein)
- let-60 (Ras protein let-60)
